mitochondrial morphology: abnormal (4-oxopentanoic acid)
Saccharomyces cerevisiae S288C, Saccharomyces Genome Database phenotype annotations

Parent terms: is a mitochondrial morphology: abnormal

Genes whose perturbation gives this phenotype (1):
- HMX1 (Hmx1p): null, classical genetics, increase in the proportion of cells with mitochondrial damage in the null mutant (7.26% to 37.95%) t PMID:38989024
